Organism: Drosophila melanogaster
Source: Gene Ontology annotations
Aspect: molecular function
Evidence codes: IBA biological aspect of ancestor; IEA electronic annotation; ISS sequence or structural similarity

Genes annotated directly (1):
- Pdxk: enables, IEA; ISS; IBA

GO term: pyridoxal kinase activity
Catalysis of the reaction: ATP + pyridoxal = ADP + pyridoxal 5'-phosphate.
Identifier: GO:0008478
Parent terms: is a kinase activity; is a phosphotransferase activity, alcohol group as acceptor
